Organism: Homo sapiens
Source: Harmonizome dataset PFOCR Pathway Figure Associations 2024
Set type: pathway
Association: protein-pathway associations extracted from figures in published literature
Measurement: association by literature curation

Genes (8):
- APC (APC regulator of Wnt signaling pathway)
- BCL9 (BCL9 transcription coactivator)
- CTNNB1 (catenin beta 1)
- EGF (epidermal growth factor)
- GRB2 (growth factor receptor bound protein 2)
- HGF (hepatocyte growth factor)
- LRP5 (LDL receptor related protein 5)
- LRP6 (LDL receptor related protein 6)

Gene set: PMC3072659__F1
Pathways that modulate canonical Wnt signaling (Pathway Figure Optical Character Recognition, )
Study: PMC3072659
Link: https://pfocr.wikipathways.org/figures/PMC3072659__F1.html
